Organism: Homo sapiens
Source: DisGeNET, all sources
Class: Disease or Syndrome

Score below 0.1, mostly text-mined (11):
HLA-DRB1, AGTR1, CALR, DNMT1, HLA-DPB1, ICAM1, IL1A, ITGA5, TGFB1, MVP, RBM45

Disease: Rheumatic disease of heart valve
UMLS: C0264757
